DUN1
Saccharomyces cerevisiae, YeastEnrichr library PPI Hubs BioGRID 2018

Set type: interaction partners of the named gene

Genes (69):
- ADH4 (alcohol dehydrogenase ADH4)
- AGX1 (alanine--glyoxylate transaminase)
- AHA1 (Aha1p)
- AKR1 (palmitoyltransferase AKR1)
- ATG19 (Atg19p)
- CAB1 (pantothenate kinase)
- CCR4 (CCR4-NOT core exoribonuclease subunit CCR4)
- CCT7 (chaperonin-containing T-complex subunit CCT7)
- CDC14 (phosphoprotein phosphatase CDC14)
- CDC15 (serine/threonine protein kinase CDC15)
- CDC33 (translation initiation factor eIF4E)
- CHA4 (Cha4p)
- COQ8 (protein kinase COQ8)
- CPR1 (peptidylprolyl isomerase CPR1)
- CUP9 (Cup9p)
- DHH1 (DExD/H-box ATP-dependent RNA helicase DHH1)
- DIF1 (Dif1p)
- DVL2
- EIS1 (Eis1p)
- GTT3 (Gtt3p)
- HMT1 (protein-arginine omega-N methyltransferase HMT1)
- HOM2 (aspartate-semialdehyde dehydrogenase)
- HRP1 (Hrp1p)
- HSP42 (heat shock protein HSP42)
- HTD2 (hydroxyacyl-thioester dehydratase HTD2)
- KAR9 (Kar9p)
- MEC1 (protein kinase MEC1)
- MGT1 (methylated-DNA--protein-cysteine methyltransferase)
- NET1 (Net1p)
- ORA1 (oxidoreductase)
- PAN3 (PAN-complex poly(A)-binding subunit PAN3)
- PCK1 (phosphoenolpyruvate carboxykinase PCK1)
- PDX3 (pyridoxamine-phosphate oxidase PDX3)
- PFS1 (Pfs1p)
- PGM2 (phosphoglucomutase PGM2)
- PIL1 (lipid-binding protein PIL1)
- PLK4
- PST2 (flavodoxin-like fold family protein)
- RAD1 (ssDNA endodeoxyribonuclease RAD1)
- RAD24 (Rad24p)
- RAD28 (Rad28p)
- RAD50 (MRX complex DNA-binding subunit)
- RAD53 (serine/threonine/tyrosine protein kinase RAD53)
- RAD9 (chromatin-binding protein RAD9)
- RSP5 (NEDD4 family E3 ubiquitin-protein ligase)
- SAE2 (ssDNA endodeoxyribonuclease SAE2)
- SCT1 (bifunctional glycerol-3-phosphate/glycerone-phosphate O-acyltransferase SCT1)
- SEG1 (Seg1p)
- SML1 (ribonucleotide reductase inhibiting protein SML1)
- SOD1 (superoxide dismutase SOD1)
- SPS1 (putative serine/threonine protein kinase SPS1)
- SRP54 (RNA-binding signal recognition particle subunit SRP54)
- SRS2 (DNA helicase SRS2)
- SSB2 (Hsp70 family ATPase SSB2)
- TAF14 (TATA-binding protein-associated factor TAF14)
- TEL1 (DNA-binding protein kinase TEL1)
- TOP2 (DNA topoisomerase 2)
- TRIM37
- VHR2 (Vhr2p)
- VMA4 (H(+)-transporting V1 sector ATPase subunit E)
- YCK1 (serine/threonine protein kinase YCK1)
- YCP4 (flavodoxin-like fold family protein)
- YER079W (uncharacterized protein)
- YGR038C-A (gag protein)
- YGR130C (uncharacterized protein)
- YJR056C (uncharacterized protein)
- YJU2 (mRNA splicing protein YJU2)
- YLR001C (uncharacterized protein)
- YML083C (uncharacterized protein)
